Organism: Homo sapiens
Source: miEAA, GO Annotations indirect mature

microRNAs (505):
hsa-miR-4717-3p, hsa-miR-30c-1-3p, hsa-miR-20b-5p, hsa-miR-6506-5p, hsa-miR-6832-3p, hsa-miR-6799-3p, hsa-miR-6737-5p, hsa-miR-631, hsa-miR-4514, hsa-miR-921, hsa-miR-6769b-5p, hsa-miR-1178-3p, hsa-miR-142-3p, hsa-miR-455-3p, hsa-miR-363-5p, hsa-miR-4516, hsa-miR-330-5p, hsa-miR-3681-5p, hsa-miR-1277-5p, hsa-miR-4503, hsa-miR-3184-5p, hsa-miR-8076, hsa-miR-8081, hsa-miR-6838-3p, hsa-miR-6736-3p,
hsa-miR-3927-3p, hsa-miR-6811-5p, hsa-miR-6827-5p, hsa-miR-3064-5p, hsa-miR-1238-3p, hsa-miR-5089-5p, hsa-miR-4699-5p, hsa-miR-1180-3p, hsa-miR-5787, hsa-miR-3934-5p, hsa-miR-151b, hsa-miR-188-5p, hsa-miR-3652, hsa-miR-5583-5p, hsa-miR-5196-5p, hsa-miR-6831-5p, hsa-miR-588, hsa-miR-6757-3p, hsa-miR-4789-3p, hsa-miR-6514-3p, hsa-miR-549a-3p, hsa-miR-4714-5p, hsa-miR-130b-5p, hsa-miR-6516-5p, hsa-miR-153-5p,
hsa-miR-4687-5p, hsa-miR-3174, hsa-miR-6849-5p, hsa-miR-125b-5p, hsa-miR-2355-5p, hsa-miR-520g-3p, hsa-miR-18a-3p, hsa-miR-5194, hsa-miR-6855-5p, hsa-miR-708-5p, hsa-let-7a-5p, hsa-miR-590-3p, hsa-miR-6499-3p, hsa-miR-433-3p, hsa-miR-6511a-5p, hsa-miR-4653-3p, hsa-miR-6799-5p, hsa-miR-4324, hsa-miR-3173-5p, hsa-let-7f-5p, hsa-miR-214-3p, hsa-miR-6894-3p, hsa-miR-6871-5p, hsa-miR-3672, hsa-miR-6730-5p,
hsa-miR-6504-5p, hsa-miR-4726-3p, hsa-miR-6851-5p, hsa-miR-3913-5p, hsa-miR-3150b-3p, hsa-miR-26b-5p, hsa-miR-5002-5p, hsa-miR-6077, hsa-miR-6812-5p, hsa-miR-6511b-5p, hsa-miR-4470, hsa-miR-4701-5p, hsa-miR-7161-5p, hsa-miR-516b-5p, hsa-miR-4436b-5p, hsa-miR-4433a-3p, hsa-miR-372-5p, hsa-miR-3158-5p, hsa-miR-6834-5p, hsa-miR-4468, hsa-miR-7108-5p, hsa-miR-5011-5p, hsa-miR-539-5p, hsa-miR-1226-3p, hsa-miR-30a-5p,
hsa-miR-361-3p, hsa-miR-101-3p, hsa-miR-215-5p, hsa-miR-6740-5p, hsa-let-7i-5p, hsa-miR-514a-5p, hsa-miR-4442, hsa-miR-6864-3p, hsa-miR-5003-5p, hsa-miR-4646-5p, hsa-miR-4722-3p, hsa-miR-488-3p, hsa-miR-125a-3p, hsa-miR-423-5p, hsa-miR-576-3p, hsa-miR-4291, hsa-miR-23a-3p, hsa-miR-4753-3p, hsa-miR-1470, hsa-miR-326, hsa-miR-17-5p, hsa-miR-1279, hsa-miR-4696, hsa-miR-4451, hsa-miR-92b-3p,
hsa-miR-4307, hsa-miR-548s, hsa-miR-211-5p, hsa-miR-342-5p, hsa-miR-204-3p, hsa-miR-3187-3p, hsa-miR-144-3p, hsa-miR-125a-5p, hsa-miR-625-5p, hsa-miR-7111-3p, hsa-miR-377-3p, hsa-miR-5197-3p, hsa-miR-4716-5p, hsa-let-7i-3p, hsa-miR-4736, hsa-miR-129-1-3p, hsa-miR-32-5p, hsa-miR-6873-3p, hsa-miR-5694, hsa-miR-1228-3p, hsa-miR-548c-3p, hsa-miR-4261, hsa-miR-1226-5p, hsa-miR-595, hsa-miR-618,
hsa-miR-421, hsa-miR-619-5p, hsa-miR-3128, hsa-miR-4747-5p, hsa-miR-644a, hsa-miR-3692-3p, hsa-miR-371b-3p, hsa-miR-1260b, hsa-miR-6785-5p, hsa-miR-4484, hsa-miR-6848-3p, hsa-miR-3651, hsa-miR-93-5p, hsa-miR-519d-3p, hsa-miR-362-3p, hsa-miR-6742-5p, hsa-miR-4651, hsa-miR-5692c, hsa-miR-375-3p, hsa-miR-3978, hsa-miR-519e-5p, hsa-miR-668-3p, hsa-miR-579-3p, hsa-miR-151a-5p, hsa-miR-140-3p,
hsa-miR-4311, hsa-miR-5703, hsa-miR-378g, hsa-miR-8060, hsa-miR-3156-3p, hsa-miR-6868-3p, hsa-miR-423-3p, hsa-miR-664a-3p, hsa-miR-877-3p, hsa-miR-379-5p, hsa-miR-16-5p, hsa-miR-6721-5p, hsa-miR-4529-5p, hsa-miR-3663-3p, hsa-miR-761, hsa-miR-4434, hsa-miR-548az-5p, hsa-miR-6765-3p, hsa-miR-449c-5p, hsa-miR-5680, hsa-miR-224-5p, hsa-miR-4271, hsa-miR-657, hsa-miR-4458, hsa-miR-30e-3p,
hsa-miR-4536-5p, hsa-miR-155-3p, hsa-miR-1247-5p, hsa-miR-4650-3p, hsa-miR-197-3p, hsa-miR-6734-5p, hsa-miR-4505, hsa-miR-92a-3p, hsa-miR-5580-3p, hsa-miR-6782-5p, hsa-miR-1304-5p, hsa-miR-8052, hsa-miR-6890-5p, hsa-miR-6073, hsa-miR-5193, hsa-miR-5681a, hsa-miR-4424, hsa-miR-1910-5p, hsa-miR-548t-5p, hsa-miR-3136-5p, hsa-miR-920, hsa-miR-20a-5p, hsa-miR-548n, hsa-miR-8087, hsa-miR-6756-3p,
hsa-miR-330-3p, hsa-miR-6883-5p, hsa-miR-874-3p, hsa-miR-6842-3p, hsa-miR-3622b-3p, hsa-miR-3684, hsa-miR-4789-5p, hsa-miR-6891-3p, hsa-miR-630, hsa-miR-6780b-5p, hsa-miR-450a-1-3p, hsa-miR-6819-5p, hsa-miR-101-5p, hsa-miR-4486, hsa-miR-663b, hsa-miR-3661, hsa-miR-329-3p, hsa-miR-4799-5p, hsa-miR-21-5p, hsa-miR-6513-5p, hsa-let-7d-5p, hsa-miR-16-1-3p, hsa-miR-369-3p, hsa-miR-7976, hsa-miR-4667-3p,
hsa-miR-608, hsa-miR-6867-3p, hsa-miR-887-5p, hsa-miR-1910-3p, hsa-miR-6807-5p, hsa-miR-1206, hsa-miR-142-5p, hsa-miR-129-2-3p, hsa-miR-6798-5p, hsa-miR-4722-5p, hsa-miR-758-3p, hsa-miR-1237-3p, hsa-miR-3167, hsa-miR-6769a-5p, hsa-miR-218-5p, hsa-miR-6809-3p, hsa-miR-6843-3p, hsa-miR-6134, hsa-miR-6860, hsa-miR-1264, hsa-miR-146b-3p, hsa-miR-1915-3p, hsa-miR-652-3p, hsa-miR-6748-5p, hsa-miR-3622a-3p,
hsa-miR-5692a, hsa-miR-4501, hsa-miR-1236-3p, hsa-miR-5591-3p, hsa-miR-4692, hsa-miR-3679-3p, hsa-miR-6507-3p, hsa-miR-106a-5p, hsa-miR-548g-3p, hsa-miR-6881-3p, hsa-miR-4779, hsa-miR-646, hsa-let-7c-5p, hsa-miR-1205, hsa-miR-615-3p, hsa-miR-4689, hsa-miR-3529-5p, hsa-miR-19b-3p, hsa-miR-34b-5p, hsa-miR-1913, hsa-miR-642a-3p, hsa-miR-6893-5p, hsa-miR-603, hsa-miR-2113, hsa-miR-6794-5p,
hsa-miR-4314, hsa-miR-629-3p, hsa-miR-96-5p, hsa-miR-6745, hsa-miR-6858-5p, hsa-miR-371a-5p, hsa-miR-515-5p, hsa-miR-6863, hsa-miR-4537, hsa-miR-4504, hsa-miR-4755-5p, hsa-miR-552-3p, hsa-miR-6747-5p, hsa-miR-190a-3p, hsa-miR-4439, hsa-miR-548u, hsa-miR-548ah-5p, hsa-miR-4500, hsa-miR-132-3p, hsa-miR-186-5p, hsa-miR-494-3p, hsa-miR-320a-3p, hsa-miR-371b-5p, hsa-miR-548l, hsa-miR-30a-3p,
hsa-miR-373-5p, hsa-miR-4430, hsa-miR-3199, hsa-miR-34a-5p, hsa-miR-18b-3p, hsa-miR-616-5p, hsa-miR-370-5p, hsa-miR-374b-5p, hsa-miR-6808-5p, hsa-miR-3688-3p, hsa-miR-769-5p, hsa-miR-8485, hsa-miR-922, hsa-miR-30c-2-3p, hsa-miR-5006-3p, hsa-miR-8056, hsa-miR-6727-3p, hsa-miR-3187-5p, hsa-miR-6131, hsa-miR-664b-3p, hsa-miR-5571-5p, hsa-miR-4760-3p, hsa-miR-1250-3p, hsa-miR-3202, hsa-miR-6500-3p,
hsa-miR-1290, hsa-miR-4784, hsa-miR-7162-3p, hsa-miR-378a-5p, hsa-miR-542-3p, hsa-miR-3198, hsa-miR-4769-3p, hsa-miR-3941, hsa-miR-4540, hsa-miR-1285-3p, hsa-miR-4446-5p, hsa-miR-382-5p, hsa-miR-4638-3p, hsa-miR-4535, hsa-let-7g-5p, hsa-miR-3714, hsa-miR-1914-3p, hsa-miR-6826-3p, hsa-miR-92a-2-5p, hsa-miR-3663-5p, hsa-miR-216b-5p, hsa-miR-4729, hsa-miR-1248, hsa-miR-4309, hsa-miR-33a-3p,
hsa-miR-4716-3p, hsa-miR-944, hsa-miR-4664-5p, hsa-miR-6086, hsa-miR-6072, hsa-miR-4528, hsa-miR-612, hsa-miR-106b-5p, hsa-miR-3689d, hsa-miR-6509-3p, hsa-miR-3609, hsa-miR-1293, hsa-miR-6079, hsa-miR-6817-5p, hsa-miR-6888-5p, hsa-miR-4328, hsa-miR-6738-5p, hsa-miR-4786-5p, hsa-miR-188-3p, hsa-miR-520h, hsa-miR-6887-3p, hsa-miR-551b-5p, hsa-let-7b-5p, hsa-miR-98-5p, hsa-miR-205-3p,
hsa-miR-377-5p, hsa-miR-4725-3p, hsa-miR-3190-3p, hsa-miR-6833-3p, hsa-miR-4302, hsa-miR-5010-3p, hsa-miR-340-5p, hsa-miR-130a-3p, hsa-miR-4713-5p, hsa-miR-876-5p, hsa-miR-193b-5p, hsa-miR-942-5p, hsa-miR-7106-5p, hsa-miR-6780a-3p, hsa-miR-1184, hsa-miR-19a-3p, hsa-miR-1203, hsa-miR-4781-3p, hsa-miR-642b-3p, hsa-miR-192-5p, hsa-miR-4320, hsa-miR-943, hsa-miR-5692b, hsa-miR-221-3p, hsa-miR-4796-3p,
hsa-miR-5591-5p, hsa-miR-491-3p, hsa-miR-6726-5p, hsa-miR-30d-3p, hsa-miR-3619-5p, hsa-miR-106b-3p, hsa-miR-6766-5p, hsa-miR-6788-5p, hsa-miR-6808-3p, hsa-miR-6792-5p, hsa-miR-6515-3p, hsa-miR-6764-5p, hsa-miR-3973, hsa-miR-3140-5p, hsa-miR-149-3p, hsa-let-7e-5p, hsa-miR-4652-5p, hsa-miR-335-5p, hsa-miR-204-5p, hsa-miR-670-3p, hsa-miR-3170, hsa-miR-2682-5p, hsa-miR-6090, hsa-miR-4795-3p, hsa-miR-374a-5p,
hsa-miR-5189-5p, hsa-miR-3129-3p, hsa-miR-8073, hsa-miR-1288-5p, hsa-miR-3192-5p, hsa-miR-4755-3p, hsa-miR-4423-3p, hsa-miR-7847-3p, hsa-miR-3124-3p, hsa-miR-4300, hsa-miR-1247-3p, hsa-miR-136-5p, hsa-miR-122b-3p, hsa-miR-4524b-3p, hsa-miR-4728-5p, hsa-miR-21-3p, hsa-miR-7-5p, hsa-miR-1260a, hsa-miR-454-5p, hsa-miR-3115, hsa-miR-526b-3p, hsa-miR-627-3p, hsa-miR-7152-5p, hsa-miR-149-5p, hsa-miR-6779-3p,
hsa-miR-6883-3p, hsa-miR-4435, hsa-miR-6733-3p, hsa-miR-302f, hsa-miR-17-3p, hsa-miR-6768-5p, hsa-miR-409-3p, hsa-miR-324-3p, hsa-miR-3179, hsa-miR-940, hsa-miR-5590-3p, hsa-miR-5696, hsa-miR-4520-3p, hsa-miR-1253, hsa-miR-4483, hsa-miR-3122, hsa-miR-6885-3p, hsa-miR-6756-5p, hsa-miR-4768-5p, hsa-miR-1200, hsa-miR-7154-5p, hsa-miR-3127-3p, hsa-miR-6866-3p, hsa-miR-744-5p, hsa-miR-3074-5p,
hsa-miR-3119, hsa-miR-6783-5p, hsa-miR-4531, hsa-miR-6795-3p, hsa-miR-221-5p

microRNA set: nuclear inclusion body (GO:0042405)
